# hexose metabolic process

Organism: Danio rerio
Source: Gene Ontology annotations
Aspect: biological process
Evidence codes: IEA electronic annotation

The chemical reactions and pathways involving a hexose, any monosaccharide with a chain of six carbon atoms in the molecule.

Genes annotated directly (2):
- gck (glucokinase (hexokinase 4)): involved in, IEA
- hkdc1 (hexokinase domain containing 1): involved in, IEA

Further genes annotated to more specific terms (36):
- adpgk2 (ADP-dependent glucokinase 2)
- foxo1a (forkhead box O1 a)
- fuom (fucose mutarotase)
- g6pc1a.1 (glucose-6-phosphatase catalytic subunit 1a, tandem duplicate 1)
- g6pc1a.2 (glucose-6-phosphatase catalytic subunit 1a, tandem duplicate 2)
- g6pc1b (glucose-6-phosphatase catalytic subunit 1b)
- g6pc3 (glucose-6-phosphatase catalytic subunit 3)
- g6pd (glucose-6-phosphate dehydrogenase)
- gale (UDP-galactose-4-epimerase)
- galk2 (galactokinase 2)
- galt (galactose-1-phosphate uridylyltransferase)
- gapdh (glyceraldehyde-3-phosphate dehydrogenase)
- gapdhs (glyceraldehyde-3-phosphate dehydrogenase, spermatogenic)
- gdpgp1 (GDP-D-glucose phosphorylase 1)
- glb1l (galactosidase, beta 1 like)
- gpia (glucose-6-phosphate isomerase a)
- gpib (glucose-6-phosphate isomerase b)
- h6pd (hexose-6-phosphate dehydrogenase/glucose 1-dehydrogenase)
- insb (preproinsulin b)
- insra (insulin receptor a)
- khk (ketohexokinase)
- man2a1 (mannosidase, alpha, class 2A, member 1)
- man2a2 (mannosidase, alpha, class 2A, member 2)
- man2b1 (mannosidase, alpha, class 2B, member 1)
- man2b2 (mannosidase, alpha, class 2B, member 2)
- man2c1 (mannosidase, alpha, class 2C, member 1)
- oma1 (OMA1 zinc metallopeptidase)
- pcxa (pyruvate carboxylase a)
- pcxb (pyruvate carboxylase b)
- pfklb (phosphofructokinase, liver b)
- pgam1b (phosphoglycerate mutase 1b)
- pmm1 (phosphomannomutase 1)
- si:dkey-224e22.2 (si:dkey-224e22.2)
- sord (sorbitol dehydrogenase)
- tpi1a (triosephosphate isomerase 1a)
- tpi1b (triosephosphate isomerase 1b)

Identifier: GO:0019318
Synonyms: hexose metabolism
Parent terms: is a monosaccharide metabolic process
Child terms with annotated genes: fructose metabolic process (2); fucose metabolic process (1); glucose metabolic process (24); galactose metabolic process (5); mannose metabolic process (6); hexose biosynthetic process (13); hexose catabolic process (6)
